MARCH1
Homo sapiens, miEAA, NPInter mature

microRNAs (19):
hsa-miR-105-3p, hsa-miR-1279, hsa-miR-1301-3p, hsa-miR-137-3p, hsa-miR-138-2-3p, hsa-miR-217-5p, hsa-miR-25-3p, hsa-miR-32-3p, hsa-miR-363-3p, hsa-miR-367-3p, hsa-miR-452-3p, hsa-miR-511-5p, hsa-miR-548x-3p, hsa-miR-586, hsa-miR-607, hsa-miR-654-3p, hsa-miR-889-3p, hsa-miR-92a-1-5p, hsa-miR-92b-3p
